Organism: Homo sapiens
Source: Probes & Drugs

Targets (10):
- NPC1 (NPC intracellular cholesterol transporter 1): biochemical pActivity 5.45
- FTL (ferritin light chain): biochemical pActivity 5.1
- KMT2A (lysine methyltransferase 2A): biochemical pActivity 5.0
- SMN1 (survival of motor neuron 1, telomeric): biochemical pActivity 4.75
- MAPT (microtubule associated protein tau): biochemical pActivity 5.0
- POLB (DNA polymerase beta): biochemical pActivity 4.15
- BCHE (butyrylcholinesterase): biochemical pActivity 4.3
- ACHE (acetylcholinesterase (Yt blood group)): biochemical pActivity 5.23
- MEN1 (menin 1): biochemical pActivity 5.0
- RAB9A (RAB9A, member RAS oncogene family): biochemical pActivity 5.4

Compound: PD061650
